# L-leucine import across plasma membrane

Organism: Saccharomyces cerevisiae S288C
Source: Gene Ontology annotations
Aspect: biological process
Evidence codes: IMP mutant phenotype

The directed movement of L-leucine from outside of a cell, across the plasma membrane and into the cytosol.

Genes annotated directly (1):
- BAP2 (branched-chain amino acid permease BAP2): involved in, IMP PMID:24699373

Identifier: GO:1903801
Synonyms: L-leucine import into cell; leucine uptake
Parent terms: is a L-leucine transport; is a amino acid import across plasma membrane; is a L-alpha-amino acid transmembrane transport
